# NURF complex

Organism: Xenopus laevis
Source: Gene Ontology annotations
Aspect: cellular component
Evidence codes: IEA electronic annotation

An ISWI complex that contains an ATPase subunit of the ISWI family (SNF2L in mammals), a NURF301 homolog (BPTF in humans), and additional subunits, though the composition of these additional subunits varies slightly with species. NURF is involved in regulation of transcription from TRNA polymerase II promoters.

Genes annotated directly (2):
- bptf.L (bromodomain PHD finger transcription factor L homeolog): part of, IEA
- bptf.S (bromodomain PHD finger transcription factor S homeolog): part of, IEA

Identifier: GO:0016589
Synonyms: nucleosome remodeling factor complex
Parent terms: is a ISWI-type complex
